mammillary body development
Xenopus laevis, Gene Ontology annotations

The progression of the mammillary body over time from its initial formation until its mature state. The mammillary body is a protrusion at the posterior end of the hypothalamus that contains hypothalamic nuclei.

Identifier: GO:0021767
Parent terms: is a animal gross anatomical part developmental process; part of diencephalon development; part of limbic system development
Child terms with annotated genes: mammillary axonal complex development (1)
Aspect: biological process
Evidence codes: ISS sequence or structural similarity

Genes annotated directly (1):
- foxb1.S (forkhead box B1 S homeolog): acts upstream of or within, ISS
